# withdrawal disorder

Organism: Xenopus laevis
Source: Alliance of Genome Resources disease annotations
Evidence codes: IEA electronic annotation

A substance-related disorder that occurs upon the abrupt discontinuation/separation or a decrease in dosage of the intake of medications, recreational drugs, and alcohol.

Associated genes (56):
- ngf.L (nerve growth factor L homeolog): marker via orthology, IEA based on NGF (Hsa)
- htr2a.L (5-hydroxytryptamine (serotonin) receptor 2A, G protein-coupled L homeolog): implicated via orthology, IEA based on HTR2A (Hsa)
- bmal1.L (basic helix-loop-helix ARNT like 1 L homeolog): marker via orthology, IEA based on BMAL1 (Hsa)
- oprd1.S (opioid receptor delta 1 S homeolog): implicated via orthology, IEA based on OPRD1 (Hsa)
- tlr2.L (toll like receptor 2 L homeolog): marker via orthology, IEA based on TLR2 (Hsa)
- htr1a.L (5-hydroxytryptamine (serotonin) receptor 1A, G protein-coupled L homeolog): implicated via orthology, IEA based on HTR1A (Hsa)
- kdm4c.L (lysine (K)-specific demethylase 4C L homeolog): implicated via orthology, IEA based on KDM4C (Hsa)
- nr3c1.L (nuclear receptor subfamily 3 group C member 1 L homeolog): implicated via orthology, IEA based on NR3C1 (Hsa)
- avp.L (arginine vasopressin L homeolog): implicated via orthology, IEA based on AVP (Hsa)
- htr1a.S (5-hydroxytryptamine (serotonin) receptor 1A, G protein-coupled S homeolog): implicated via orthology, IEA based on HTR1A (Hsa)
- clock.S (clock circadian regulator S homeolog): marker via orthology, IEA based on CLOCK (Hsa)
- per1.L (period circadian regulator 1 L homeolog): marker via orthology, IEA based on PER1 (Hsa)
- oprd1.L (opioid receptor delta 1 L homeolog): implicated via orthology, IEA based on OPRD1 (Hsa)
- prl.2.S (prolactin, gene 2 S homeolog): marker via orthology, IEA based on PRL (Hsa)
- prl.L (prolactin, gene 1 L homeolog): marker via orthology, IEA based on PRL (Hsa)
- per2.L (period circadian regulator 2 L homeolog): marker via orthology, IEA based on PER2 (Hsa)
- gad1.S (glutamate decarboxylase 1 S homeolog): implicated via orthology, IEA based on GAD1 (Hsa)
- avp.S (arginine vasopressin S homeolog): implicated via orthology, IEA based on AVP (Hsa)
- bmal1.S (basic helix-loop-helix ARNT like 1 S homeolog): marker via orthology, IEA based on BMAL1 (Hsa)
- npy2r.S (neuropeptide Y receptor Y2 S homeolog): implicated via orthology, IEA based on NPY2R (Hsa)
- gad1.2.L (glutamate decarboxylase 1 (brain, 67kDa), gene 2 L homeolog): implicated via orthology, IEA based on GAD1 (Hsa)
- comt.S (catechol-O-methyltransferase S homeolog): implicated via orthology, IEA based on COMT (Hsa)
- cnr1.S (cannabinoid receptor 1 (brain) S homeolog): implicated via orthology, IEA based on CNR1 (Hsa)
- gad1.L (glutamate decarboxylase 1 L homeolog): implicated via orthology, IEA based on GAD1 (Hsa)
- bdnf.L (brain-derived neurotrophic factor L homeolog): marker via orthology, IEA based on BDNF (Hsa)
- cry2.L (cryptochrome circadian regulator 2 L homeolog): marker via orthology, IEA based on CRY2 (Hsa)
- comt.2.S (catechol-O-methyltransferase gene 2 S homeolog): implicated via orthology, IEA based on COMT (Hsa)
- cry1.L (cryptochrome circadian regulator 1 L homeolog): marker via orthology, IEA based on CRY1 (Hsa)
- cck.S (cholecystokinin S homeolog): implicated via orthology, IEA based on CCK (Hsa)
- npy2r.L (neuropeptide Y receptor Y2 L homeolog): implicated via orthology, IEA based on NPY2R (Hsa)
- tph2.L (tryptophan hydroxylase 2 L homeolog): implicated via orthology, IEA based on TPH2 (Hsa)
- pomc.S (proopiomelanocortin S homeolog): marker via orthology, IEA based on POMC (Hsa)
- cry2.S (cryptochrome circadian regulator 2 S homeolog): marker via orthology, IEA based on CRY2 (Hsa)
- tlr2.S (toll like receptor 2 S homeolog): marker via orthology, IEA based on TLR2 (Hsa)
- drd4.S (dopamine receptor D4 S homeolog): implicated via orthology, IEA based on DRD4 (Hsa)
- cry1.S (cryptochrome circadian regulator 1 S homeolog): marker via orthology, IEA based on CRY1 (Hsa)
- drd4.L (dopamine receptor D4 L homeolog): implicated via orthology, IEA based on DRD4 (Hsa)
- tph2.S (tryptophan hydroxylase 2 S homeolog): implicated via orthology, IEA based on TPH2 (Hsa)
- cck.L (cholecystokinin L homeolog): implicated via orthology, IEA based on CCK (Hsa)
- clock.L (clock circadian regulator L homeolog): marker via orthology, IEA based on CLOCK (Hsa)
- bdnf.S (brain-derived neurotrophic factor S homeolog): marker via orthology, IEA based on BDNF (Hsa)
- hcrt.L (hypocretin (orexin) neuropeptide precursor L homeolog): marker via orthology, IEA based on HCRT (Hsa)
- hcrt.S (hypocretin (orexin) neuropeptide precursor S homeolog): marker via orthology, IEA based on HCRT (Hsa)
- pomc.L (proopiomelanocortin L homeolog): marker via orthology, IEA based on POMC (Hsa)
- prl.2.L (prolactin, gene 2 L homeolog): marker via orthology, IEA based on PRL (Hsa)
- oprm1.S (opioid receptor, mu 1 S homeolog): implicated via orthology, IEA based on OPRM1 (Hsa)
- gad1.2.S (glutamate decarboxylase 1 (brain, 67kDa), gene 2 S homeolog): implicated via orthology, IEA based on GAD1 (Hsa)
- htr2a.S (5-hydroxytryptamine (serotonin) receptor 2A, G protein-coupled S homeolog): implicated via orthology, IEA based on HTR2A (Hsa)
- ngf.S (nerve growth factor S homeolog): marker via orthology, IEA based on NGF (Hsa)
- nr3c1.S (nuclear receptor subfamily 3 group C member 1 S homeolog): implicated via orthology, IEA based on NR3C1 (Hsa)
- comt.L (catechol-O-methyltransferase L homeolog): implicated via orthology, IEA based on COMT (Hsa)
- kdm4c.S (lysine (K)-specific demethylase 4C S homeolog): implicated via orthology, IEA based on KDM4C (Hsa)
- prl.S (prolactin, gene 1 S homeolog): marker via orthology, IEA based on PRL (Hsa)
- oprm1.L (opioid receptor, mu 1 L homeolog): implicated via orthology, IEA based on OPRM1 (Hsa)
- cnr1.L (cannabinoid receptor 1 (brain) L homeolog): implicated via orthology, IEA based on CNR1 (Hsa)
- npy2rl.S (neuropeptide Y receptor Y2 like S homeolog): implicated via orthology, IEA based on NPY2R (Hsa)

Further genes annotated to more specific terms (5):
oprk1.S pnoc.L cyp2b6.L oprk1.L pnoc.S

Identifier: DOID:0060001
Synonyms: Drug Withdrawal Symptom; drug withdrawal symptoms; Substance Withdrawal Syndrome; Substance Withdrawal Syndromes; Withdrawal Symptom; withdrawal symptoms
Parent terms: is a substance-related disorder
Child terms with annotated genes: neonatal abstinence syndrome (10)
